Organism: Homo sapiens
Source: Probes & Drugs

Targets (9):
- FTL (ferritin light chain): biochemical pActivity 4.55
- ALDH1A1 (aldehyde dehydrogenase 1 family member A1): biochemical pActivity 4.7
- MAPT (microtubule associated protein tau): biochemical pActivity 4.75
- RECQL (RecQ like helicase): biochemical pActivity 4.45
- RORC (RAR related orphan receptor C): biochemical pActivity 4.65
- COMT (catechol-O-methyltransferase): biochemical pActivity 7.7
- HPGD (15-hydroxyprostaglandin dehydrogenase): biochemical pActivity 4.65
- KMT2A (lysine methyltransferase 2A): biochemical pActivity 4.4
- MEN1 (menin 1): biochemical pActivity 4.4

Compound: AG 1288
